Disease: mucopolysaccharidosis IVA
Species: Xenopus laevis
Database: Alliance of Genome Resources disease annotations
Description: A mucopolysaccharidosis IV characterized by intracellular accumulation of keratan sulfate and chondroitin-6-sulfate resulting in short stature, skeletal dysplasia, dental anomalies, and corneal clouding that has material basis in homozygous or compound heterozygous mutation in the GALNS gene on chromosome 16q24.3.
Identifier: DOID:0111391
Synonyms: GALNS deficiencies; GALNS Deficiency; GALNS-RELATED CONDITION; Morquio A Disease; Morquio Syndrome A; MPS4A
Parent terms: is a autosomal recessive disease; is a mucopolysaccharidosis IV
Evidence codes: IEA electronic annotation

Associated genes (1):
- galns.L (galactosamine (N-acetyl)-6-sulfatase L homeolog): implicated via orthology, IEA based on GALNS (Hsa)
